Disease: iron metabolism disease
Species: Xenopus laevis
Database: Alliance of Genome Resources disease annotations
Description: Disorders in the processing of iron in the body: its absorption, transport, storage, and utilization. (From Mosby's Medical, Nursing, & Allied Health Dictionary, 4th ed)
Identifier: DOID:2351
Synonyms: disorder of iron metabolism; iron disorder; iron metabolism disorder; iron metabolism disorders
Parent terms: is a mineral metabolism disease
Child terms with annotated genes: aceruloplasminemia (1); neurodegeneration with brain iron accumulation (18); iron deficiency anemia (8); Iron Overload (16)
Evidence codes: IEA electronic annotation

Associated genes (13):
- bmp6.L (bone morphogenetic protein 6 L homeolog): implicated via orthology, IEA based on BMP6 (Hsa)
- bmp6.S (bone morphogenetic protein 6 S homeolog): implicated via orthology, IEA based on BMP6 (Hsa)
- fth1.L (ferritin, heavy polypeptide 1, gene 1 L homeolog): implicated via orthology, IEA based on FTH1 (Hsa)
- fth1.S (ferritin, heavy polypeptide 1, gene 1 S homeolog): implicated via orthology, IEA based on FTH1 (Hsa)
- gpx1.L (glutathione peroxidase 1 L homeolog): implicated via orthology, IEA based on GPX1 (Hsa)
- gpx1.S (glutathione peroxidase 1 S homeolog): implicated via orthology, IEA based on GPX1 (Hsa)
- gstm1.S (glutathione S-transferase mu 1 S homeolog): implicated via orthology, IEA based on GSTM1 (Hsa)
- gstt1.L (glutathione S-transferase theta 1 L homeolog): implicated via orthology, IEA based on GSTT1 (Hsa)
- hamp.L (hepcidin 1 L homeolog): implicated via orthology, IEA based on HAMP (Hsa)
- hamp.S (hepcidin 1 S homeolog): implicated via orthology, IEA based on HAMP (Hsa)
- slc11a2.L (solute carrier family 11 member 2 L homeolog): implicated via orthology, IEA based on SLC11A2 (Hsa)
- slc11a2.S (solute carrier family 11 member 2 S homeolog): implicated via orthology, IEA based on SLC11A2 (Hsa)
- stab1.L (stabilin 1 L homeolog): implicated via orthology, IEA based on STAB1 (Hsa)

Further genes annotated to more specific terms (32):
alas2.L, alas2.S, bcs1l.L, bmp2.L, bmp2.S, c4h19orf12.S, coasy.L, cp.L, crat.L, crat.S, crata.L, gsr.L, hjv.L, hjv.S, itga2.L, pank2.L, pla2g6.L, pla2g6.S, reps1.L, slc40a1.L, slc40a1.S, snca.L, snca.S, sncb.L, sncb.S,
sncg.L, sncg.S, tf.L, tf.S, tnf.L, tnf.S, wdr45.S
